Organism: Homo sapiens
Source: Harmonizome dataset Reactome Pathways 2024
Set type: pathway
Association: protein-pathway associations from curated pathways
Measurement: association by literature curation

Genes (12):
ATP2A1, SLC8A2, SRI, ATP2B3, SLC8A1, ATP2B4, ATP2B1, ATP2A2, ATP2B2, ATP2A3, CALM1, SLC8A3

Set: Reduction of cytosolic Ca++ levels
Link: https://reactome.org/PathwayBrowser/#/R-HSA-418359
